Organism: Homo sapiens
Source: Enrichr library Virus-Host PPI P-HIPSTer 2020
Set type: human proteins that interact, or are predicted to interact, with a virus or viral protein
Resource: http://phipster.org/

Genes (247):
TNKS2, ANKRD6, ERBB3, NUDT12, ASB18, CASP3, PSMD10, KANK2, POTEE, ANKRD33, RBPJ, PLK2, ABTB2, TNNI3K, FANK1, GRB2, CDK1, ANKS3, NFKBIB, POTED, NFKBIA, EHMT2, ASB3, OSBPL1A, ANKRD66,
ANKRD29, GABPB2, PRICKLE1, ANKIB1, ANKRD65, CDKN2B, DAPK1, ABTB3, ASB13, PRKACG, CDK2, ANKRD20A8P, RAD23B, RAI14, CDK4, KANK3, ANKHD1, ANKRD39, ANKRD34B, ANKFY1, ASAP1, ANKDD1A, TEX14, ANKRD55, TRPC7,
GIT2, PPP1R16A, HACE1, AGAP4, FEM1B, VCAM1, ANKRD37, STK25, PRICKLE2, POTEJ, FN1, SQSTM1, CAMTA1, ANKRD26, ASB5, VARS1, NFKB1, ANKRD24, EHMT1, ANKMY2, ACAP1, USH1G, TUBB2A, BCL3, ANKRD20A2P,
ANKS1B, MIB1, ANKRD62, ASB14, ANKRD52, ANKRD2, STAT3, PSMD4, TRPC6, ZDHHC13, BAG3, BRCA1, CDKN2D, ASB12, EP300, DGKI, PPP1R12B, NOTCH1, ANKRD23, POTEG, NOTCH3, SOWAHD, KANK4, CSNK2A1, ANKRD36,
TP53, KRIT1, GLS, ECT2, ANKRD1, ASB2, TNKS, ANKRD46, ANKRD42, PPP1R12A, SRC, ASB16, ANKZF1, ANKRD18A, KANK1, ZDHHC17, ANKRD63, ESPN, ASPG, POTEM, PPP1R27, PPP1R12C, CDKN2A, ANKRD30B, POTEC,
ANKEF1, ANKRA2, BARD1, PRKY, ANKRD20A1, NFKB2, POTEB2, ANKRD44, TONSL, SHANK3, NBN, ANKRD28, CLIP4, PSKH1, ANKMY1, ASB7, TRPA1, ESPNL, PPP1R16B, ASB15, ANKS4B, ASB9, TANC2, ANKRD18B, POTEH,
PRKCD, A8MQB9, ANKRD11, POTEA, RNASEL, ANK3, ILK, STAT1, ANKRD13B, DGKZ, ASAP3, A8MYG8, GABPB1, ANKRD35, NOTCH4, PLA2G6, ANKRD49, ASB6, PLK1, ANKLE1, ANKS1A, ANKLE2, FEM1A, RELA, ANKRD60,
NFKBIZ, TAP2, ERBB2, MELK, BCORL1, RIPK4, ANKRD20A4P, ASB8, ASB11, INVS, TRIM28, ANKRD31, CASKIN2, GPANK1, ANKRD54, CAMTA2, ANKRD20A3P, HSPA5, ANK2, ANKRD36C, ANKRD27, ASB10, CTTNBP2, POTEF, ANKRD26P1,
ANKRD10, ESR1, ASB1, ANKRD16, UBC, NOTCH2, ANKRD33B, PPP1R13B, TRPC5, KIDINS220, DZANK1, ANKDD1B, ANKS6, MIB2, LRRK1, TANC1, PARP1, POTEI, PSMC1, EGFR, FEM1C, ASB4, ANKRD36B, ANKRD61, ANKRD30BL,
NFKBIL1, ANK1, ANKRD20A5P, ANKRD34C, RFC1, POTEB, SHANK1, ANKRD30A, CDK6, CASKIN1, ANKRD17, ANKRD50, ACAP2, MTPN, ANKK1, NFKBID, TUBB4B, AGAP1, GSK3B, TRPC1, ANKRD19P, MCPH1

Gene set: Horsepox virus HSPV011b (ankyrin repeats)
